microRNA set: CCDC180
Species: Homo sapiens
Database: miEAA, NPInter mature

microRNAs (1):
- hsa-miR-615-3p
